Highly expressed in Smooth muscle cell coronary artery
Rattus norvegicus, miEAA, Cellular miRNAome Highly expressed mature

microRNAs (11):
rno-let-7c-5p, rno-let-7f-5p, rno-let-7i-5p, rno-miR-100-5p, rno-miR-127-3p, rno-miR-143-3p, rno-miR-21-5p, rno-miR-22-3p, rno-miR-27a-3p, rno-miR-31a-5p, rno-miR-99b-5p
